# G protein-coupled receptor signaling pathway

Organism: Gallus gallus
Source: Gene Ontology annotations
Aspect: biological process
Evidence codes: IBA biological aspect of ancestor; IEA electronic annotation; ISS sequence or structural similarity

The series of molecular signals initiated by a ligand binding to its receptor, in which the activated receptor promotes the exchange of GDP for GTP on the alpha-subunit of an associated heterotrimeric G-protein complex. The GTP-bound activated alpha-G-protein then dissociates from the beta- and gamma-subunits to further transmit the signal within the cell. The pathway begins with receptor-ligand interaction, and ends with regulation of a downstream cellular process. The pathway can start from the plasma membrane, Golgi or nuclear membrane.

Genes annotated directly (3):
- RIC8A (RIC8 guanine nucleotide exchange factor A): involved in, IBA; IEA; ISS
- GNAI1 (G protein subunit alpha i1): involved in, IEA; ISS
- FSHR (follicle stimulating hormone receptor): involved in, IEA; ISS

Genes annotated directly: involved in, IEA; IBA (115):
P2RY12, ADGRG5, GPR50, OXTR, OPN4-1, HCRTR2, P2RY6, GPR141, LOC100858944, OR8U1, LOC114977882, LOC771085, A0A8V0XN90, OPN1MSW, ACKR3, ADGRD2, LOC416197, MTNR1B, FFAR4, ADORA1, OPNP, E1BVU0, A0A8V1ABB4, LOC422147, GPR20,
PROKR1, GPER1, GNG7, A0A8V0ZIJ3, LPAR6, GPR52, QRFPR, LOC100859819, LOC431250, AVPR2C, P2RY4, GPR55, LOC121113271, LOC428816, LOC101749834, COR1, BDKRB1, LOC121106854, ARHGEF11, RGS7, GPR143, LOC107049761, GPR171, GPR18, RGS6,
ADGRG1, A0A3Q2TX29, A0A8V0Z5M2, P2RY14, A0A8V0XN35, LOC430746, GNG11, GHSR, RRH, GNG5, LOC112531231, P2RY8, RGR, FFAR2L7, ARHGEF12, A0A8V0YNX7, A0A8V0XNW2, ADGRL3, OPN2SW, A0A8V0XK43, LOC101748451, AGTR2, GNGT2, A0A8V1A8S3, GPR182,
F2RL2, GPR17, OXGR1, GPR75, RHO, OPN4, MRGPRH, GPR22, LOC776507, GPR21, ADGRG3, OPN5L2, F2RL3, LOC121107853, P2RY13, GPR15, ADGRG2, TAAR2, OPN1LW, OXGR1L, LOC112531260, AVPR1B, GPR87, OPN5L1, SUCNR1,
P2RY2, TAAR1, ADGRB3, LPAR4, GNRHR, OPN1SW, PTAFR, BRS3, GPR34, LOC101751605, ADGRB2, OLFR6, CARTPT, OPN5, GR42L6

Genes annotated directly: involved in, IBA (22):
- PREX1 (phosphatidylinositol-3,4,5-trisphosphate dependent Rac exchange factor 1)
- GPHB5 (glycoprotein hormone beta 5)
- RAMP3 (receptor activity modifying protein 3)
- RGS7BP (regulator of G-protein signaling 7 binding protein)
- PREX2 (phosphatidylinositol-3,4,5-trisphosphate dependent Rac exchange factor 2)
- GRK2 (G protein-coupled receptor kinase 2)
- STK32B (serine/threonine kinase 32B)
- A0A8V0WZG3
- RBM44 (RNA binding motif protein 44)
- DEPTOR (DEP domain containing MTOR-interacting protein)
- LOC419242 (DEP domain containing MTOR-interacting protein)
- PIK3R5 (phosphoinositide-3-kinase regulatory subunit 5)
- GNB1 (G protein subunit beta 1)
- A0A8V0ZZG3
- PLCB2 (phospholipase C beta 2)
- RGS9BP (regulator of G-protein signaling 9 binding protein)
- GNB3 (G protein subunit beta 3)
- TSHB (thyroid stimulating hormone beta)
- TPRA1 (transmembrane protein adipocyte associated 1)
- STK32C (serine/threonine kinase 32C)
- PLCB1 (phospholipase C beta 1)
- GNB4 (G protein subunit beta 4)

Genes annotated directly: involved in, IEA (521):
A0A1L1RLD5, A0A8V0WZT1, A0A8V0X0G8, A0A8V0X0K4, A0A8V0X0L0, A0A8V0X0S9, A0A8V0X203, A0A8V0X226, A0A8V0X261, A0A8V0X282, A0A8V0X2A0, A0A8V0X2C2, A0A8V0X2F5, A0A8V0X2H5, A0A8V0X2M6, A0A8V0X2Q0, A0A8V0X2T0, A0A8V0X303, A0A8V0X312, A0A8V0X3A8, A0A8V0X3C6, A0A8V0X3E5, A0A8V0X3H0, A0A8V0X3I9, A0A8V0X3J1,
A0A8V0X3J4, A0A8V0X3U3, A0A8V0X403, A0A8V0X4V3, A0A8V0X4W0, A0A8V0X4Y6, A0A8V0X4Z3, A0A8V0X4Z5, A0A8V0X516, A0A8V0X554, A0A8V0X582, A0A8V0X595, A0A8V0X5E3, A0A8V0X5J0, A0A8V0X5P0, A0A8V0X5R0, A0A8V0X5S2, A0A8V0X5S6, A0A8V0X5V2, A0A8V0X5W8, A0A8V0X659, A0A8V0X661, A0A8V0X6A6, A0A8V0X6M6, A0A8V0X6V2,
A0A8V0X6V7, A0A8V0X6W6, A0A8V0X726, A0A8V0X770, A0A8V0X7A2, A0A8V0X7R5, A0A8V0X7W4, A0A8V0X809, A0A8V0X847, A0A8V0X869, A0A8V0X875, A0A8V0X887, A0A8V0X8D1, A0A8V0X8F7, A0A8V0X8I1, A0A8V0X8J4, A0A8V0X8L7, A0A8V0X8S2, A0A8V0X949, A0A8V0X961, A0A8V0X979, A0A8V0X9A2, A0A8V0X9B9, A0A8V0X9I8, A0A8V0X9M2,
A0A8V0X9R0, A0A8V0X9S8, A0A8V0X9Y0, A0A8V0XAA0, A0A8V0XAA7, A0A8V0XAB7, A0A8V0XAB8, A0A8V0XAD4, A0A8V0XAE9, A0A8V0XAF5, A0A8V0XAH7, A0A8V0XAK9, A0A8V0XAP7, A0A8V0XAQ8, A0A8V0XAS7, A0A8V0XAT6, A0A8V0XAZ1, A0A8V0XB02, A0A8V0XB13, A0A8V0XB25, A0A8V0XB75, A0A8V0XB84, A0A8V0XBD8, A0A8V0XBE3, A0A8V0XBG0,
A0A8V0XBJ7, A0A8V0XBN1, A0A8V0XBN6, A0A8V0XBP1, A0A8V0XBQ6, A0A8V0XBT8, A0A8V0XC55, A0A8V0XC75, A0A8V0XC86, A0A8V0XC99, A0A8V0XCA4, A0A8V0XCE0, A0A8V0XCG6, A0A8V0XCH8, A0A8V0XCI2, A0A8V0XCM9, A0A8V0XCQ7, A0A8V0XCS6, A0A8V0XCU2, A0A8V0XCU4, A0A8V0XCX6, A0A8V0XCZ3, A0A8V0XD31, A0A8V0XDG1, A0A8V0XDH8,
A0A8V0XDJ3, A0A8V0XDM0, A0A8V0XDP5, A0A8V0XDY8, A0A8V0XEE3, A0A8V0XEE9, A0A8V0XEG9, A0A8V0XEL1, A0A8V0XEU6, A0A8V0XF47, A0A8V0XFA8, A0A8V0XFX9, A0A8V0XG61, A0A8V0XIY4, A0A8V0XJH9, A0A8V0XTP1, A0A8V0XYT9, A0A8V0Y409, A0A8V0YDX3, A0A8V0Z118, A0A8V0Z6Z5, A0A8V0Z8G0, A0A8V0ZH39, A0A8V0ZI59, A0A8V0ZI85,
A0A8V0ZS15, A0A8V1A7R6, A0A8V1AG29, ABCA1, ACKR4, ADCYAP1R1, ADGRA1, ADGRA2, ADGRA3, ADGRD1, ADGRF4, ADGRF5, ADGRG6, ADGRG7, ADGRL2, ADGRL4, ADGRV1, ADORA2A, ADORA2B, ADORA3, ADRA1B, ADRA1D, ADRA2A, ADRA2B, ADRA2C,
ADRB1, ADRB3, AGT, AGTR1, AKAP13, APLNR, APOA1, AVPR1A, C3AR1, C5AR1, CALCR, CALCRL, CASR, CAV2, CCKAR, CCKBR, CCR2, CCR4, CCR5, CCR6, CCR7, CCR8, CCR8L, CCR9, CELSR2,
CELSR3, CHRM2, CHRM3, CHRM4, CHRM5, CMKLR1, CNR1, CNR2, COR2, COR8, COR9, CRHR1, CRHR2, CX3CR1, CXCR4, CXCR5, CXCR8, CXCRL, CYSLTR1, CYSLTR2, DD1CR, DGKQ, DRD1, DRD2, DRD3,
DRD4, EDNRA, EDNRB, EDNRB2, F2RL1, FSHB, GABBR2, GALR1, GALR1L, GALR2, GALR3, GCGR, GHRHR, GHRHR-LR, GIPR, GLP2R, GNA11, GNA12, GNA13, GNA14, GNAI2, GNAI3, GNAL, GNAO1, GNAQ,
GNAS, GNAT1, GNAT2, GNAT3, GNAZ, GNB5, GNG10, GNG12, GNG13, GNG2, GNG4, GPR1, GPR12, GPR132, GPR139, GPR142, GPR146, GPR148, GPR149, GPR153, GPR156, GPR158, GPR160, GPR161, GPR162,
GPR174, GPR179, GPR180, GPR19, GPR25, GPR26, GPR27, GPR37, GPR37L1, GPR4, GPR6, GPR61, GPR62, GPR63, GPR65, GPR78, GPR82, GPR83, GPR83L, GPR85, GPRC5A, GPRC5B, GPRC5C, GPRC6A, GRM1,
GRM2, GRM3, GRM4, GRM5, GRM7, GRM8, GRPR, HRH1, HRH2, HRH3, HRH4, HTR1A, HTR1B, HTR1D, HTR1E, HTR1F, HTR2A, HTR2B, HTR2C, HTR4, HTR5A, HTR6, HTR7, HTR7L, INPP5K,
INSR, KCTD12B, KCTD16, KCTD8, LGR4, LGR5, LHCGR, LOC100857541, LOC100858332, LOC100858353, LOC100858457, LOC100858777, LOC100859173, LOC101747503, LOC101747873, LOC101748538, LOC101750836, LOC101752158, LOC107049037, LOC107049066, LOC107049210, LOC107051813, LOC107053361, LOC107056251, LOC107056257,
LOC112530804, LOC112530829, LOC112530840, LOC112530854, LOC112530880, LOC112530888, LOC112533538, LOC112533554, LOC121106457, LOC121106487, LOC121106936, LOC121107666, LOC121107780, LOC121107931, LOC121107933, LOC121107948, LOC121107965, LOC121107978, LOC121107979, LOC121107983, LOC121107989, LOC121107996, LOC121107999, LOC121108000, LOC121108003,
LOC121108014, LOC121108017, LOC121108021, LOC121108026, LOC121108041, LOC121108045, LOC121108048, LOC121108709, LOC121112323, LOC121112367, LOC121112377, LOC121112379, LOC121112380, LOC121112382, LOC121112390, LOC121112396, LOC121112397, LOC121112398, LOC121112401, LOC121112410, LOC121112730, LOC121112761, LOC121112765, LOC121112771, LOC124416959,
LOC124416961, LOC415616, LOC417291, LOC419080, LOC422929, LOC427545, LOC427665, LOC427799, LOC427948, LOC428119, LOC428144, LOC428277, LOC428525, LOC429721, LOC429798, LOC768958, LOC769317, LOC770277, LOC771308, LOC772096, LPAR1, LPAR2, LPAR3, LPAR5, MC1R,
MC2R, MC3R, MC4R, MC5R, MCHR1, MCHR2, MLNR, MTNR1A, NMBR, NMUR1, NMUR2, NPBWR1, NPBWR2, NPFFR1, NPFFR2, NPSR1, NPY, NPY1R, NPY2R, NPY4R2, NPY5R, NPY6R, NPY7R, NTSR1, OLFR3A,
OPN3, OPNVA, OPRD1, OPRK1, OPRL1, OPRM1, OR1052, OR10A7, OR14J1L67, OR4S2, OR51M1, OR52B2, OR52B2L, OR52L1, OR52R1, OR5AP2, OR5AS1, OR5I1, OR9Q1, P2RY1, PRLHR, PRLHR2, PRLHRL, PTGER2, PTGER3,
PTGER4, PTGFR, PTH, PTH1R, RAPGEF2, RAPGEF4, RGS1, RGS11, RGS17, RGS19, RGS20, RGS9, RORB, RXFP1, RXFP2, RXFP3, S1PR1, S1PR2, S1PR3, S1PR4, SCTR, SLC39A9, SSTR1, SSTR2, SSTR3,
SSTR4, SSTR5, TACR1, TACR2, TACR3, TAS1R1, TAS1R3, TAS2R40, TAS2R7, TBXA2R, TM2D1, TM2D2, TM2D3, TMEM116, TRHR, TSHR, UTS2R, UTS2RL1, VIPR1, VIPR2, XCR1

Genes annotated directly: involved in, IBA; IEA (4):
PIK3R6 LOC101748775 PLCE1 RIC8B

Further genes annotated to more specific terms (118):
- WNK1 (WNK lysine deficient protein kinase 1)
- LGR6 (leucine rich repeat containing G protein-coupled receptor 6)
- CDC42 (cell division cycle 42)
- MPL (MPL proto-oncogene, thrombopoietin receptor)
- A0A8V1AJP1
- PRKAR2B (protein kinase cAMP-dependent type II regulatory subunit beta)
- DGKZ (diacylglycerol kinase zeta)
- PENK (proenkephalin)
- PRKCB (protein kinase C beta)
- NTS (neurotensin)
- DGKA (diacylglycerol kinase alpha)
- PDYN (prodynorphin)
- BCAR3 (BCAR3 adaptor protein, NSP family member)
- EDN2 (endothelin 2)
- HOMER2 (homer scaffolding protein 2)
- GCG (glucagon)
- ADCY2 (adenylate cyclase 2)
- DGKG (diacylglycerol kinase gamma)
- PRKACB (protein kinase cAMP-activated catalytic subunit beta)
- NPPA (natriuretic peptide A)
- PLEK (pleckstrin)
- CCL30B (C-C motif chemokine ligand 30B)
- P83308
- BCAR1 (BCAR1 scaffold protein, Cas family member)
- LOC121111891 (orexigenic neuropeptide QRFP-like)
- P19850
- PTK2B (protein tyrosine kinase 2 beta)
- DGKB (diacylglycerol kinase beta)
- ANXA1 (annexin A1)
- GRP (gastrin releasing peptide)
- RAC1 (ras-related C3 botulinum toxin substrate 1 (rho family, small GTP binding protein Rac1))
- PYY (pancreatic polypeptide)
- SCG5 (secretogranin V)
- STK39 (serine/threonine kinase 39)
- SRC (SRC proto-oncogene, non-receptor tyrosine kinase)
- GRK5 (G protein-coupled receptor kinase 5)
- IQGAP2 (IQ motif containing GTPase activating protein 2)
- DGKK (diacylglycerol kinase eta)
- CCL29 (C-C motif chemokine ligand 29)
- NMB (neuromedin B)
- TGM2 (transglutaminase 2)
- CAV1 (caveolin 1)
- PSAP (prosaposin)
- A0A8V1A9R6
- HOMER3 (homer scaffolding protein 3)
- ITPR2 (inositol 1,4,5-trisphosphate receptor type 2)
- ACTN2 (actinin alpha 2)
- AHCYL1 (adenosylhomocysteinase like 1)
- ADCY7 (adenylate cyclase 7)
- PRKAR1A (protein kinase cAMP-dependent type I regulatory subunit alpha)
- LOC423719 (proactivator polypeptide-like)
- ADCY5 (adenylate cyclase 5)
- DGKD (diacylglycerol kinase delta)
- GAL (galanin and GMAP prepropeptide)
- HOMER1 (homer scaffolding protein 1)
- FYN (FYN proto-oncogene, Src family tyrosine kinase)
- SORL1 (sortilin related receptor 1)
- PALM (paralemmin)
- ADCYAP1 (adenylate cyclase activating polypeptide 1)
- AGTRAP (angiotensin II receptor associated protein)
- ENTREP1 (endosomal transmembrane epsin interactor 1)
- CCLL33 (C-C motif chemokine ligand 33)
- SCT (secretin)
- PTHLH (parathyroid hormone like hormone)
- CCLI8 (C-C motif chemokine ligand 18)
- ANO1 (anoctamin 1)
- PLCD1 (phospholipase C delta 1)
- DGKI (diacylglycerol kinase iota)
- DGKE (diacylglycerol kinase epsilon)
- ADCY8 (adenylate cyclase 8)
- GRIK3 (glutamate ionotropic receptor kainate type subunit 3)
- SH2B3 (SH2B adaptor protein 3)
- PNOC (prepronociceptin)
- ADCY1 (adenylate cyclase 1)
- HCRT (hypocretin neuropeptide precursor)
- CALCA (calcitonin)
- CCL31 (C-C motif chemokine ligand 31)
- TAC1 (tachykinin precursor 1)
- SMO (smoothened, frizzled class receptor)
- ORAI1 (ORAI calcium release-activated calcium modulator 1)
- DGKH (diacylglycerol kinase eta)
- NPVF (neuropeptide VF precursor)
- RAP1B (RAP1B, member of RAS oncogene family)
- VIP (vasoactive intestinal peptide)
- KCNQ1 (potassium voltage-gated channel subfamily Q member 1)
- SLC1A1 (solute carrier family 1 member 1)
- ADCY6 (adenylate cyclase 6)
- P19851
- AGRP (agouti related neuropeptide)
- ADCY9 (adenylate cyclase 9)
- GLRA1 (glycine receptor alpha 1)
- ITPR1 (inositol 1,4,5-trisphosphate receptor type 1)
- LMBRD2 (LMBR1 domain containing 2)
- CX3CL1 (C-X3-C motif chemokine ligand 1)
- EZR (ezrin)
- LOC425940 (pulmonary surfactant-associated protein B-like)
- PLA2G5 (phospholipase A2 group V)
- PRKX (protein kinase cAMP-dependent catalytic subunit PRKX)
- NPS (neuropeptide S)
- ITPR3 (inositol 1,4,5-trisphosphate receptor type 3)
- TRPM1 (transient receptor potential cation channel subfamily M member 1)
- THPO (thrombopoietin)
- GLRB (glycine receptor beta)
- A0A8V0ZHG0
- JAK2 (Janus kinase 2)
- VPS54 (VPS54 subunit of GARP complex)
- NMU (neuromedin U)
- APELA (apelin receptor early endogenous ligand)
- WBP1L (WW domain binding protein 1-like)
- PRKD1 (protein kinase D1)
- PIK3CG (phosphatidylinositol-4,5-bisphosphate 3-kinase catalytic subunit gamma)
- PLCH2 (phospholipase C eta 2)
- RBM15 (RNA binding motif protein 15)
- PRKAR2A (protein kinase cAMP-dependent type II regulatory subunit alpha)
- PRKD3 (protein kinase D3)
- LOC121110414 (corticoliberin-like)
- SPNS2 (spinster homolog 2)
- ADCY3 (adenylate cyclase 3)

Identifier: GO:0007186
Synonyms: G protein coupled receptor protein signaling pathway; G protein coupled receptor protein signalling pathway; G-protein coupled receptor protein signal transduction; G-protein coupled receptor protein signaling pathway; G-protein coupled receptor signalling pathway; G-protein-coupled receptor protein signalling pathway
Parent terms: is a signal transduction
Child terms with annotated genes: sphingosine-1-phosphate receptor signaling pathway (8); G protein-coupled receptor signaling pathway, coupled to cyclic nucleotide second messenger (19); adenylate cyclase-modulating G protein-coupled receptor signaling pathway (162); phospholipase C-activating G protein-coupled receptor signaling pathway (71); G protein-coupled dopamine receptor signaling pathway (12); G protein-coupled acetylcholine receptor signaling pathway (11); G protein-coupled glutamate receptor signaling pathway (13); tachykinin receptor signaling pathway (9); neuropeptide signaling pathway (79); G protein-coupled opsin signaling pathway (2); bombesin receptor signaling pathway (2); G protein-coupled purinergic receptor signaling pathway (6); G protein-coupled opioid receptor signaling pathway (7); angiotensin-activated signaling pathway (10); somatostatin receptor signaling pathway (5); cannabinoid signaling pathway (3); complement component C5a signaling pathway (1); cholecystokinin signaling pathway (2); gastric inhibitory peptide signaling pathway (1); thromboxane A2 signaling pathway (1); thyroid-stimulating hormone signaling pathway (1); follicle-stimulating hormone signaling pathway (2); luteinizing hormone signaling pathway (1); apelin receptor signaling pathway (1); leukotriene signaling pathway (5); chemokine-mediated signaling pathway (37); thrombin-activated receptor signaling pathway (9); adrenergic receptor signaling pathway (19); endothelin receptor signaling pathway (8); G protein-coupled receptor signaling pathway involved in heart process (1); calcitonin family receptor signaling pathway (3); G protein-coupled serotonin receptor signaling pathway (16); Rho-activating G protein-coupled receptor signaling pathway (6)
